# X-linked chronic granulomatous disease

Organism: Danio rerio
Source: Alliance of Genome Resources disease annotations
Evidence codes: IEA electronic annotation

A chronic granulomatous disease characterized by X-linked inheritance that has material basis in mutation in the CYBB gene on chromosome Xp21.1-p11.4.

Associated genes (1):
- cybb (cytochrome b-245 beta chain): implicated via orthology, IEA based on CYBB (Hsa), Cybb (Mmu)

Identifier: DOID:0070195
Synonyms: CDGX; CGDX; X-linked chronic granulomatous disease, cytochrome B-negative
Parent terms: is a X-linked recessive disease; is a chronic granulomatous disease
